glutathione synthetase deficiency with 5-oxoprolinuria
Homo sapiens, GenCC gene-disease validity submissions

Identifier: MONDO:0009947

Genes (1):
- GSS (glutathione synthetase): strong (autosomal recessive, Labcorp Genetics (formerly Invitae)) PMID:266130 PMID:12638941
